# hyperosmotic response

Organism: Escherichia coli K-12
Source: Gene Ontology annotations
Aspect: biological process
Evidence codes: IDA direct assay; IEP expression pattern; IMP mutant phenotype

Any process that results in a change in state or activity of a cell or an organism (in terms of movement, secretion, enzyme production, gene expression, etc.) as a result of detection of, or exposure to, a hyperosmotic environment, i.e. an environment with a higher concentration of solutes than the organism or cell.

Genes annotated directly (8):
- katE (catalase HPII): acts upstream of or within, IEP PMID:17015655
- proW (glycine betaine ABC transporter membrane subunit ProW): acts upstream of or within, IDA PMID:23249124; IEP PMID:2649478
- osmY (osmotically inducible protein Y): involved in, IEP PMID:1317380
- osmC (osmotically inducible peroxiredoxin OsmC): acts upstream of or within, IEP PMID:1715407
- proV (glycine betaine ABC transporter ATP binding subunit ProV): acts upstream of or within, IDA PMID:23249124; IEP PMID:2649478
- cpsB (mannose-1-phosphate guanylyltransferase): acts upstream of or within, IEP PMID:8576059
- proX (glycine betaine ABC transporter periplasmic binding protein ProX): acts upstream of or within, IDA PMID:23249124; IEP PMID:2649478; IEP PMID:2949137
- gshA (glutamate--cysteine ligase): acts upstream of or within, IMP PMID:1972940

Further genes annotated to more specific terms (7):
osmF proP proQ treA treF ubiG yggT

Identifier: GO:0006972
Synonyms: HOG response; hypertonic response; response to hypertonicity
Parent terms: is a response to osmotic stress
Child terms with annotated genes: hyperosmotic salinity response (3); cellular hyperosmotic response (6)
